# GOCC_DENSE_CORE_GRANULE_MEMBRANE

Organism: Homo sapiens
Source: MSigDB 2026.2.Hs, GO cellular component

dense core granule membrane

Members (6):
ADAM8, CADPS, KIF1A, SYT4, SYT5, VPS13C

Exact source: GO:0032127
